Organism: Homo sapiens
Source: Harmonizome dataset Allen Brain Atlas Prenatal Human Brain Tissue Gene Expression Profiles
Set type: tissue
Association: gene-tissue associations by differential expression of gene across tissues
Measurement: gene expression by microarray

High expression (1395):
RAD9A, TAAR8, RIC8B, OPN4, SERPINA6, LOC100130856, RTN4RL2, CARNS1, SYT8, IL36G, MYRF, EPHX3, RNF167, YDJC, CXCR2P1, PIERCE2, LOC646670, ELFN2, C20orf181, LOC643438, DUS1L, DDT, TNNC2, SLC28A3, RPL8,
OR2AE1, ARHGEF15, OR4D10, KLC2, SOBP, MIB2, GLTPD2, PRR25, CDIPTOSP, RBM33, NKX2-3, SPOCD1, GPR20, FPR2, NR5A1, HBQ1, HIF3A, WDR77, KBTBD13, KCTD19, SEPTIN7P9, LYRM4, CGA, TSTD1, OR10Q1,
MRPL41, GTF2H5, UBXN6, MAS1L, GPX1, UBE2Q2P1, METTL26, MSI1, PINLYP, TPRG1, TNS1, C9orf163, SLC52A1, FAM177B, ALPG, SPTBN2, MTSS2, AGER, WNT1, XRCC3, VAV1, IRF8, ABCC3, OR1E1, PYY2,
TAOK2, MICAL2, RNF5P1, PDK2, F11, BRI3, MCRIP1, PTPN23, FHIP2B, LUZP4, NFYC, POLRMT, SYNJ2BP, PPP1R37, CSN1S2AP, RPL35, ZNF385A, MLST8, KRTAP10-10, PCK1, MS4A6E, KRTAP4-8, OR4C45, ADRA2C, OR2W5,
OR5F1, HTR3A, NPVF, GP1BB, SYTL1, CDC42BPB, NDUFB7, VARS2, REEP6, UBE2O, PRRC2B, TRIM56, KRTAP27-1, LOC401176, CGB5, CCDC17, RAET1E, DDX11L5, SLC38A8, CLPS, TRIM54, BLOC1S1, POLR2F, SNF8, PLAC4,
DIRC1, TRIM64B, SSTR3, LARGE2, LIME1, LOC392145, LRRC56, ZBED11, SNHG8, DLGAP3, SLC67A1-AS, FLJ33534, PPBPP1, CHRD, ASPHD1, PFKFB2, CMTM4, LINC00954, HYPK, PPL, CDC42EP1, PDE3A, SUPT4H1, USP26, ENO2,
PPP1R3F, VTI1B, SPRR1A, PP14571, FOXB1, HCN2, KRT1, BTBD8, CRYGA, VAMP2, NCR2, EXTL1, REX1BD, TBKBP1, UPK2, CD3E, RPP21, MRPL52, DDX4, SLC4A1, CNGB3, LINC01548, KRTAP5-9, UPK3B, FAR2P1,
ESM1, EPB42, OR5B21, AREG, CNFN, OR5L2, RASAL3, STRN4, COA4, SPANXB1, PPDPF, LAGE3P1, FKRP, NOPCHAP1, INHBC, HBZ, WDR37, GAMT, MVD, SPACA3, ETV2, CIMIP7, C10orf55, GJA10, HSPBP1,
NXPH4, TEKT5, KRT83, FAU, TSR2, PCDHGB2, ZFPM1, STAG3L1, HBM, SLC25A37, MYPN, TMPRSS4, GAFA1, ODAPH, LTC4S, CASP16P, RPL28, FSCB, CYB561D1, TTC39C, B3GNT6, KLK8, NDUFA3, POLE3, KRTAP12-1,
ALAS2, CPA5, ZNF787, ZNF524, LCE1A, SLC25A6, OTOF, OR1C1, ZNF814, C22orf39, FRMD1, PHGR1, SRC, TSPAN32, SELENOO, CDK5R2, HBA1, STAT5B, PIEZO1, GJC2, LGALS7B, BAX, FASTK, TAF10, BBLN,
RPLP1, ART4, APCDD1L, SLC27A3, ATOX1, ZNF264, FIS1, S100A3, ADRA1A, TMEM151A, OGT, SNAI3-AS1, RPL36, NEURL1, BOK, LOC100287015, SPATA31D3, CRB3, LSMEM2, CSH2, KATNAL1, HBD, MRPL53, PHOX2A, SFTPA1,
AHSP, KCNH3, OR51A7, FAM221B, ELOF1, MZF1, LINC02693, STK11, DNASE1L2, MMP12, LGALS7, C20orf141, ZBTB4, PRR5, TMEM151B, FCER1G, EPB41L4A-AS1, PKLR, ULBP1, LINC00304, LTBP4, TIMM13, PYDC1, SLC16A4, ITLN1,
BCL2L2, CROCC, SURF2, SEC61G, TXNL4A, LOC100129104, MAP3K10, NDUFA13, MARF1, IFI44L, HEMGN, USE1, SCARF2, SLC25A39, FBXO41, PAQR6, MYPOP, COL26A1, ADAM33, PEX16, DRD4, PLPP6, DUX4L3, HMGCS2, WFDC10B,
FCRL2, ADA2, TMEM258, ANKLE2, TRIM64EP, FBXL19, TSPAN11, RNF126, NBEAL2, TRMT44, CACNA1S, PSMB11, GAST, SIGIRR, MT1F, CD79A, COX6A2, KRT38, LOC414300, ENHO, AGXT, NPB, LCT, HBE1, HOXD9,
OCM2, CLEC12A, KCTD21, CSH1, GAPDH, SLC6A16, ZNF621, DCAF11, SMCR5, SP7, ZNF544, TSNARE1, SCAF1, NIBAN2, HBB, PTGFR, ZBTB47, LOC100128364, SLC5A2, RIPK4, CRH, FGF3, PRSS8, PYCARD, WASH3P,
RUNX3, IL18BP, OR4A15, PRAF2, EGR3, LOC100128843, ANGPTL8, TMEM121B, TMEM86B, PFKFB4, BLVRB, RPL39L, CT47A11, THOP1, EFNB3, CUTA, KRTAP1-3, FAAP20, SPON2, VWA7, POLR1H, KDF1, GPR45, NDUFA11, NICOL1,
ALKBH7, HCG26, CPLX2, FTMT, CTRB2, NKX2-8, JPH1, STAB1, TNNT1, NCBP2, HBA2, SNHG32, ERP29, FATE1, RPS9, GPR37L1, GYPA, MICOS13, DGCR5, TIPRL, LCE2D, CACNA1E, SLAMF8, NDUFB1, KREMEN2,
DLX4, ACBD4, ANKRD40CL, RELT, AJAP1, WFDC11, C16orf96, HINT2, NFE2, LOC113230, VPS9D1, SSU72L6, CHID1, RPL36AL, BPIFA1, RPL38, UFC1, TCF15, EME2, KIF12, UQCRHP2, GYPB, ZBED10P, MRPL36, FAM89B,
RHPN1, TMEM219, MRPL24, ZNF628, OR8H3, ZNF771, CSNK1G2, ILRUN, CXCL6, PRSS2, LCN2, RTL3, LINC00319, GDNF, TNFRSF25, PRSS16, HLA-DQB1, APCS, VWDE, ABCG8, C20orf204, ELMOD2, HLA-DOB, GPR157, UTS2R,
LOC100131785, NKX2-5, MAFG, AQP3, CTDP1, OR51G2, IL1RAPL2, MAFA, CAPN12, ZP3, DUSP8, STRC, GAREM2, MYH14, CHRNG, LCE1C, PRR5-ARHGAP8, BOLA2, ERN2, SURF1, CDK11B, FBRS, MUC3A, RTP2, SLX9,
ATP5PDP3, MX2, SSUH2, DCANP1, KLHL18, SHARPIN, AFDN-DT, CCL20, IFNL3, MMP23A, PMVK, PDZK1IP1, ZNF579, FFAR2, A4GALT, CPO, MRPL54, COA6, RPUSD1, CIC, FCGR3A, CRTC1, NOL6, SNX11, ZNF157,
MAX, PNPLA7, INS, PRPF6, ADRA1D, SCARA5, TMEM229B, DVL1, VIPR1, TCAP, MRPS24, ARPIN, MS4A14, MYCNOS, GPATCH4, GPSM3, TMEM175, ATP5F1D, SCGB3A1, SLC9A2, RBAKDN, HBBP1, TBC1D3P5, VOPP1, FAM138F,
HAPLN2, LHB, HGS, SFMBT1, TAF7L, LBH, GGT3P, KCNMB1, CHCHD5, RRN3P2, OR5D16, PLEKHG7, H2BC21, MYL4, SRRM3, LCE6A, PGLS, PLEKHM1, SLC11A1, ZPBP, RHO, SOX18, VPS18, SOS2, KCNJ4,
ATP8B3, MSLNL, LINGO4, PDX1, VWA5B2, ATF5, FAM110D, RGS9BP, NDUFS6, SLC27A5, CELA2A, DCDC2B, FAHD2B, CTRB1, ACP5, OR10J5, CREB3L1, RXRA, KRT81, JUND, ALS2CL, CXCR3, LOC642852, FCGR3B, CORO7,
DUSP8P1, PLA2R1, AGBL4, MXD4, TRAF7, ASB18, PIN4, DGAT1, PRAM1, LRRC3C, ADH4, TNS3, NDOR1, C4BPB, GDF2, HMX3, PTGIR, BRD3OS, IQSEC1, TMEM272, HDAC5, BCAM, SPCS1, LOC100131170, MYL11,
FHIP1A, NMBR, IL2RB, ALPL, CAPN5, NCKAP5L, LINC00593, SF3A3, PPP3R2, PLA2G2A, IL9R, CLEC4M, FTHL17, FST, KRTCAP3, FAM24B, DUSP3, GATAD2A, CPZ, HIKESHI, DDRGK1, GH1, CD4, FBRSL1, KCNK15,
PTMS, WDR87, S100A9, ESRP2, TMEM160, CFD, MYOG, HAGLR, KRTAP10-8, CABP5, RBM38, ZC2HC1B, MRPL33, WRNIP1, LINC03122, VGLL3, ADAMTS13, TTC9B, LCE1E, KY, TMEM72, IL27, RPS26P11, IGFL3, GPR18,
POLR2A, OR11A1, TYMP, ADAM8, CATSPERD, OR10A5, NDUFS7, OTUD6A, KLHL34, OTUD7A, KCNV2, GALR2, MTHFSD, LOC339059, RPP25, ARPC1A, ZSWIM3, ALDH16A1, C19orf73, LOH12CR2, HYKK, DLX3, LRRC41, CYP11B1, GOLGA2P10,
PGLYRP1, CYB5R3, TTC36, DCAF12, POLR1HASP, IGFALS, KRTAP5-1, KLHL31, DEGS2, MIXL1, PEX39, PKD1, TNS4, LAMTOR2, FAM174C, GOLGA2P7, ATP5MC1, MRPL23, RECQL4, NDUFB11, ADAM20, SPINT3, IQCF6, MAMDC4, CACNA1H,
CACNA1C, NLE1, FLJ21408, DEFB118, CCDC185, ARHGEF35, GSN, IRF6, LOC730098, LCE2A, PTHLH, ADARB2, MIER3, USP54, TBXAS1, PLEKHN1, NUDT8, WDTC1, EBF4, WDR97, RPL13A, NAA38, ERCC5, TUSC1, NPBWR2,
NPW, SLC71A3P, PTGER2, ARHGAP33, RPS21, FTCD, NPDC1, TCEAL4, CATSPER3, DUSP29, NSG1, SCGN, TUBB1, TRIM10, GCSAM, SLC12A9, CCRL2, VWCE, HECA, CBY3, ST6GALNAC6, SCAMP5, SLC16A8, HCST, RPL37A,
RPL27A, WHAMM, TMEM185B, SLC17A4, LOC729887, ZNF362, WFIKKN1, SAXO1, RPL24, TMEM119, YEATS2, C1QTNF7, OR2G6, TARS2, LENEP, LINC02076, TMUB1, KRTAP15-1, C14orf132, PRX, MECP2, KRTAP23-1, GAFA3, CYP1B1-AS1, LOC401021,
SCGB3A2, KATNB1, SPINK7, PEX26, LOC729173, TOMM7, ASIC3, POM121C, DGKZ, CSF3R, NPAS3, UBA52, LILRA6, TEX56P, C2CD4C, AQP7P1, B4GALNT4, OR10A2, TSR3, CCL8, NUDT16, KRTAP19-8, LBX1, ZNF295-AS1, OR10H2,
RPL14, RELN, PFDN6, LOC100128775, RAB1B, TBC1D10B, TDRD10, CCDC85B, POLR2I, WBP1, TMEM134, DDOST, IFT54, CTLA4, ATAD3A, ICOSLG, TMEM125, LINC00334, HNRNPU, SPIDR, RLN3, PAX4, CDH24, THBD, RPS15,
RGPD8, CDSN, MST1, FBXL14, PGR, SOWAHA, CNTROB, MICOS10, MTCP1, CALR, TRAPPC1, DNM2, RPL13, TATDN2, CDC42EP5, TRAPPC5, ADARB2-AS1, MST1P2, CRYGD, NDUFS5P7, UBE2S, PANX2, PIWIL3, SLC67A2, SSNA1,
MECOM, CACNG8, SCGB2A2, ZBTB16, IQCN, GJD3, PPP1R12B, SPATA2L, BAALC-AS2, AMN, MYO15B, ZNF512B, NFKBID, BEST4, CILP, ZC4H2, MAFG-AS1, TMEM278, KRTAP5-5, MOSPD3, OXT, GALNT8, MNX1-AS1, ATAD3C, TNFRSF6B,
POLM, CHMP1A, BMP8B, APRT, COQ7, MGRN1, CFAP410, FBXO10, PRAP1, SHANK2-AS3, ANTKMT, OVOL1, DNLZ, FOXE1, XIRP2, RNF44, OR1L3, NEU3, NKX1-2, FTL, ALDH18A1, NDUFS5P2, SIPA1, HCP5B, SMIM22,
SASH3, RTP4, TACSTD2, NACC1, LY6G5C, IFITM4P, SLC2A3P1, TENT5C, PYCR3, YPLR6490, CCL24, H1-7, CCK, LOC441124, SNED1, CYP4F35P, NANOS3, LINC02897, METTL27, ACTA1, MYL6B, SRY, UAP1L1, SCGB1A1, KCNQ1,
PPP1R16A, VSTM2A, ZSCAN12P1, MUS81, GYPC, CACNA1F, MPND, KRTAP2-1, ARTN, CYS1, PSMA1, SBF1P1, CFHR5, LINC01278, TUT1, CNR2, UMOD, P2RX3, ERCC2, FGD1, IGLON5, CAPN14, BRS3, BICDL2, CBX6,
SEMA6B, TNXB, LRRC10B, PIDD1, SPNS3, HSD17B1, LRTOMT, OTOP2, TBC1D29P, C1QTNF4, PGF, AMPD2, CBX7, AQP2, ASIP, MEA1, IARS2, RCSD1, PAGE4, ANKRD19P, JOSD1, NOTUM, SLC15A3, LAMTOR4, PDCD5,
OR4P4, C1QTNF2, NFIC, LOC389607, NCF2, FAM90A27P, SAMD15, ZNF623, LTB4R2, SCAP, PSORS1C1, EEF1A2, KCNH4, C22orf46P, RPS28, NCLN, KCNK12, FAM219A, DNAJC30, KRTAP19-7, LOC653602, GFRA4, GOLGA2P11, ELOB, CATSPERQ,
OR10G2, ISLR, SLC25A26, C5orf46, CRADD, BORCS6, NXNL2, YOD1, KCNJ5, PRIMA1, LOC646976, JOSD2, AKT1S1, FAM223A, FFAR4, HOXC4, DBH, TOMM20L, PHF12, MON1B, C19orf53, ADORA3, C5orf58, ANAPC16, SSR4,
DOCK3, DEFB1, HIC2, RAC3, KRTAP21-2, H4C16, ATP5MC1P5, CPSF4, GH2, SHANK3, PSMB9, FAM222A, PRSS55, FAM234A, GNRH1, FAM8A1, OXCT2, COX6B1, TLE2, SDCCAG8, HEXIM2, RHOT2, KIF1C, PRLHR, HDGFL2,
KRTAP2-4, ASB16-AS1, APTX, CLEC4G, CRLF1, MYOZ3, ACVRL1, GPR150, NSA2, NANOS1, BMP3, AGTR1, IL10RA, SYDE2, NDUFA2, LINC01260, MZT2B, FHOD1, MSL1, RPL37, BDKRB2, NRTN, MYG1, TRIM74, SPRED3,
CES2, CARD10, KCTD7, AP1M2, HK1, LOC441455, NYAP2, RNASEK, TEX12, KRTAP5-8, C2CD4D, TCEAL3, SYNPO, GPR153, FTH1, LST1, ATP5MF, CSPG4, FLJ13224, C11orf21, SMCR8, DGCR6, LCE1D, R3HDM2, CYP1A2,
MRPL51, ALDOA, KCNQ2, STRA6, SLC25A16, SYCE1L, B4GALT2, MRGPRG-AS1, ADAMTS6, TIPE3, CYSRT1, NPAP1, TMEM139, HGC6.3, COX5B, IDS, CEBPB, ATP5ME, TSHB, RHBDL3, ZNF580, NXF3, RPS2P32, KIF1A, ZNF155,
S1PR4, CCL22, SAMD14, ITPKA, CFAP107, MFSD2B, NUDT14, MISP, NFKBIB, LOC100132062, TTTY15, DNAAF8, SVEP1, AFAP1-AS1, MELTF, LMNTD2, MAP1LC3C, BST2, SPART-AS1, FOXH1, SH3RF3-AS1, PADI4, EIF4BP3, LINC01559, RIPOR1,
ZBTB7C-AS2, HLA-DQB2, PROCA1, SLURP1, RPL3, C6orf132, HCN4, CXCL14, EXOC3L4, HNF1A-AS1, TRABD, CAPN10, SUV39H1, PURA, PXYLP1, RPSA, MSX1, ALDH1L2, PAM16, TCEANC2, TCP1P3, KCNG1, CALCB, LRP3, C1orf21,
TNNI1, NPIPB8, MARCHF8, PRKCZ, CPN1, ERBB3, DEFB4A, FTH1P14, GPHB5, SP140, NDUFB5, DGCR6L, SFN, LOC100130264, DMRTC1, HNF1A, WFDC2, ACAP1, GALR3, SETD3, NOD2, TRIM35, LINC00158, WDR83OS, USP22,
XKR5, GATD1, PRDM13, CASKIN1, MIF, CYP4F2, GSG1, NPIPB5, QRFP, LOC100131510, PCP2, TCEAL5, LOC644563, RPS19, TRAPPC14, TXK, SMOX, CFAP44, NHERF2, ZFAS1, SBF1, LOC645166, KRTAP4-1, ANKRD65, SLC34A3,
AP5S1, RNASE13, PITX3, BSCL2, ZFTA, SLC39A4, NUDT17, NPRL3, RHCE, HDGFL1, GARIN5A, DCAF10, CDC50B, LYLDT1, IGSF22, LINC02914, EDF1, ECSIT, BDKRB1, SMARCD1, BIN1, TRAPPC2L, RPL22, PPFIA4, FAM107A,
C12orf75, RNH1, BMS1P12, F13A1, PPP1R3C, KCNMB3, RPL12, OR5A1, UBE2G2, MILR1, TEAD4, RNF212, PTRHD1, IL13, SNTG2, ACSM2A, B3GAT2, CLDN25, GFI1B, ST6GALNAC4, KCNA10, LOC100130987, CD3G, EMILIN2, FITM1,
TOP1MT, TUBA1B, FGFR4, SPPL2C, VSIR, GHSR, MMEL1, SULT1A3, CSDC2, ATG14, C12orf57, SPANXA1, CSTF3, PAIP2B, ADM2, RSPH10B, GGN, LOC100130071, DSTNP3, CCDC57, EEA1, ARHGAP4, MIR22HG, WFDC3, OAZ2,
IRAK2, FHIT, TMC2, TAS2R39, LOC100131482, NDUFS4, OR13J1, RMI1, NR3C2, EDNRA, PTPN22, AVPR2, CHTF18, SDR16C6P, SHISA9, ELF4, VHRT, LYPD3, C15orf61, KRTCAP2, MAPK9, TACR2, BCORL1, OTULIN, EMD,
SUMO1, MOGAT2, NRN1, HRK, FLJ16124, OIP5-AS1, TMIE, TYW1, SACK1A, LINC01000, GRN, ASCL5, DCAKD, PET100, MROH7, MTRES1, CDK16, LCE4A, YBEY, S100A4, MGST3, IGSF6, UBE2MP1, CENPBD2P, STARD6,
SST, TAMM41, MOBP, PVRIG, PSPN, SCGB1C1, OR8K1, GLRX5, KDELR3, TMSB10, ALX3, EYA1, MIER2, RABAC1, CIDEB, EIF1AD, SLC10A3, WFIKKN2, LIMS2, PRKCA

Low expression (223):
UBE2A, FCHO2, GPATCH11, CPAP, SYNE1, FBXO30, TESK2, CTAGE10P, C1GALT1, OR2A2, SLC15A2, DNAJC21, PMS2P9, LOC727983, ZC3H14, TAF1L, SMIM15, GZMK, XYLT1, MMGT1, LOC645752, AGFG1, CROT, ZDHHC20, PPP2R5C,
NADK2, EPB41L4A, FOCAD, ANO10, SUCO, SERPINA5, PCDHGA5, LOC400756, PIGB, NUFIP2, TTC4, RAB10, TRIM17, ZNF701, MYO7B, ZNF442, FNTA, TTTY6B, CLINT1, UNC5C, PNLIPRP2, PTPRK, LIPA, CUL2, SLC25A2,
LAIR2, USP32P2, LIN28A, ADAMTS19, SP4, COPS4, HIF1A, CLK2P1, SF3B1, CASP8AP2, SECISBP2L, KLF10, SKOR1, COPB2, ZFP90, HSD11B1, PIBF1, CSNK1A1, MLH3, DDX1, KRABD2, GNA13, EIF2AK4, KLF9, C8orf76,
ACTN3, SLC25A32, ZCCHC7, BTN1A1, PGM3, CLK2, UTP14C, BEST3, UTP15, SPART, AGAP4, SETX, AGMO, MYO15A, LOC100133299, CPSF2, FMO5, AIRIM, PTP4A2, P4HA3, ZAR1, COL6A5, FRMD7, DPEP2, PRSS54,
CFAP46, AIFM3, CCDC13, BATF2, LOC100132249, CACUL1, CCT4, GOLPH3, ZNF449, OSBPL11, ZSCAN22, API5, LINC01233, PRORP, LMAN2L, NLGN4Y, FGF16, CLDN12, RIBC1, CACNA2D1, ZNF706, HYLS1, GCC2, ZC2HC1C, CCDC18,
ZNF57, DMBT1, VTCN1, SLCO4C1, USP25, LRIT1, ZNF781, MCU, GBE1, PPP2CA, RAB21, FLG, SUPT16H, DNAJC28, KRT8P41, ARHGEF1, KRTAP4-6, TAF9B, TNFRSF10C, KMT5C, SCGB1D1, C5orf24, NUP58, PARD6B, GNA14,
PCGF6, ZNF343, CSTF2T, PDE3B, KRAS, DONSON, TAX1BP1, JRKL, SKIL, TEX19, SMAD2, LGALS2, TAS2R30, TMEM38B, C3orf52, ARHGAP5, JAML, LINC01549, LRRC38, MMP21, NUTF2, DCAF15, PLAUR, RINT1, DCUN1D1,
ZNF619, LOC727820, FER1L4, ZNF567, GUCY2C, ZNF507, CA3, MTFMT, DNAJC16, CCT2, POLR1F, ZSCAN30, IFT88, CCDC125, MATN3, BLTP1, ASXL2, TRIM49B, CDH19, PPP1R36, SYCP2, ARHGAP5-AS1, NEO1, CD177, TCN1,
TASOR2, ATF7IP, NUCB1, CPLX3, CANX, APOC3, CERCAM, LDB2, CXorf38, SKAP1, IDH1, TRAF1, LOC284441, FBXO38, TIGD2, ZBTB3, VPS13B, MICU1, HOXD13, IFT80, TRPV4, MBD4, PRM1

Gene set: MZ in rostral entorhinal cortex
